Organism: Rattus norvegicus
Source: miEAA, GO Annotations indirect mature

microRNAs (1):
rno-miR-200a-3p

microRNA set: positive regulation of heparan sulfate proteoglycan biosynthetic process (GO:0010909)
